# suramin binding

Organism: Mus musculus
Source: Gene Ontology annotations
Aspect: molecular function
Evidence codes: IEA electronic annotation; ISO sequence orthology

Binding to suramin, a naphthalenesulfonic acid compound which is used in the treatment of diseases caused by trypanosomes and worms.

Genes annotated directly (2):
- P2rx1 (purinergic receptor P2X, ligand-gated ion channel, 1): enables, ISO; IEA
- Ryr2 (ryanodine receptor 2, cardiac): enables, IEA; ISO

Identifier: GO:0043924
Synonyms: Germanin binding
Parent terms: is a anion binding; is a organic acid binding; is a sulfur compound binding
